microRNA set: Ammecr1
Species: Mus musculus
Database: miEAA, miRTarBase mature

microRNAs (2):
mmu-miR-181a-5p mmu-miR-1901
